X-linked creatine transporter deficiency
Homo sapiens, Orphanet rare diseases and associated genes

X-linked creatine transporter deficiency (CRTR-D) is a creatine deficiency syndrome characterized clinically by global developmental delay/ intellectual disability (DD/ID) with prominent speech/language delay, autistic behavior and seizures.

Identifier: ORPHA:52503
Parent terms: is a Multiple congenital anomalies/dysmorphic syndrome-intellectual disability; is a Creatine deficiency syndrome; is a Neurometabolic disease; is a Genetic multiple congenital anomalies/dysmorphic syndrome-intellectual disability

Associated genes (1):
- SLC6A8 (solute carrier family 6 member 8): disease-causing germline mutation(s), PMID:20301745
